# liver

Organism: Homo sapiens
Source: Harmonizome dataset TISSUES Curated Tissue Protein Expression Evidence Scores
Set type: tissue
Association: protein-tissue associations by integrating evidence from manual literature curation
Measurement: association by literature curation

1: A large very vascular glandular organ of vertebrates that secretes bile and causes important changes in many of the substances contained in the blood (as by converting sugars into glycogen which it stores up until required and by forming urea). 2: Any of various large compound glands associated with the digestive tract of invertebrate animals and probably concerned with the secretion of digestive enzymes. (BRENDA Tissue and Enzyme Source Ontology, BTO_0000759)

Genes (2176):
SRP19, ST3GAL2, CCDC91, HSD11B1, KCTD18, IGHG1, KLF6, RPN1, OIT3, SCD, MGAT4A, CHST3, SLC22A4, SNRPE, YWHAG, TJP2, MAN1B1, LYVE1, CYP2C19, ATAD2, MAP3K8, PDAP1, PRKAB2, CMA1, SLC26A1,
MET, MTTP, MYH11, LRAT, ACVR1B, HPN, COQ6, ARK2C, HYOU1, URI1, STAB2, FKBP10, IGHA1, CDH2, SEBOX, NRF1, CYP4A11, TMEM14B, ADI1, LAMP2, HGFAC, MMP25, FAM171A1, PTPRZ1, CTSA,
SLC17A2, CHD1L, ZIC1, ASB11, VIPR1, PTER, NPEPPS, KLHL21, CHID1, CPSF3, KLHL22, UROC1, SLC35D1, LAMA4, ALDH8A1, MS4A6A, PHKA2, SEC61A1, TMEM62, ZNF623, NRG4, DDR1, NMRK2, HMGN1, MVD,
TRIQK, MARCO, GPN3, PSME2, FBN1, CES3, NUP98, ATG4D, MRTFA, GRINA, SARDH, ADH4, EIF3C, DENND2A, SINHCAF, SLC35A1, HNF1A, H2AC4, PLA2G15, MFAP4, UNC93A, AGK, ATP6AP2, CTSH, CYFIP1,
PGC, CRP, UFL1, ADGRE5, CYP4A22, NAT2, SACS, RDH16, GPX3, CMTM3, STIM1, REEP6, MAN2A1, ILF3, FBN2, UGP2, PDHX, CYP2A6, ABLIM3, CBX1, HINT2, GXYLT1, UGT2B11, MCOLN1, SLC27A3,
ARL17A, ADAMTS20, PSMD2, GIT1, GLUD1, ATP11C, FMO4, ARSB, SLC22A1, HIPK2, NDUFS1, H2BC21, SULT1A1, PEG3, EIF3D, FCGBP, MARCHF7, NOL9, XDH, LY96, HNMT, LAMC1, OLA1, UBB, AAAS,
GCDH, SLC27A5, HLCS, SKIC2, SLCO1B3, TFAM, NIN, SDR9C7, INHBE, TMX1, DDT, RBM10, PCIF1, ECI1, LMAN2L, AGTR2, CKM, SUN2, THY1, F10, STRADB, PDK3, TFDP3, BCL6, MSTO1,
PPARA, SMYD2, CLU, SUOX, CLPTM1L, CFI, CES1, LSM4, CORO7, ADH1B, PODXL, RLIG1, HEMGN, C1S, ITGAM, ZNF385A, KPNA4, AGTR1, RPS4Y1, C8A, STAB1, ACOX3, RHBDF2, COX8A, LGTN,
MCM8, IL18, BRAF, OAT, FKBP15, RREB1, VPS52, PSMC5, APOB, TSPAN8, DTD1, FERMT1, ITPR1, PNLIPRP1, HM13, RYR3, BCHE, RAD17, MBL2, CLEC4M, ABCC6, MAPK14, CD180, SLC38A2, BHMT2,
IGHM, ALS2CL, LRPPRC, GPER1, NUP210, SMG5, BYSL, RNF19A, IDUA, PSAP, PLXNB2, PRKAR2B, SLC25A4, MAPK7, ACBD5, GFRA2, MPZL1, PSG4, TXN, HAO1, C9orf78, HGF, RTCB, DNALI1, PPIH,
CTSL, RASD1, KIAA0319L, ZFR, USP47, BLOC1S2, APEH, MGAT5, TXNDC15, DGKD, ELANE, VAMP7, TRPM7, UGGT2, MFAP5, TM4SF4, FDFT1, EMP1, GSK3B, UGT1A1, HEXA, SSUH2, SRP14, GSTA2, ALDH7A1,
PHF20, DERL2, ASPG, GCK, CDA, TGIF1, SLC19A3, PTGES3, GPAM, CLDN14, OTC, TXN2, FGB, TMEM184C, PTPRJ, STEAP4, ITFG1, NDUFA9, G2E3, ENPP7, ASMTL, TM9SF3, ZNF583, PURA, SBF2,
CAMK2D, RPP14, CD2BP2, GYG2, F8A3, DHRS4, CYTH4, CYP3A5, DLAT, DEFA1, ABCD2, FIP1L1, FGF2, ESAM, MYLK, ARG1, ATP5MC1, LAGE3, ATP23, ADSS2, FH, TNFSF14, RPS3, RPS8, C1QA,
AKR1A1, ACSM3, TRIM65, DPYD, ERGIC3, CCNH, CXCL6, RIDA, HPD, NECAB3, MPV17, GCKR, PEX19, SNRK, CFHR1, ASAH1, P2RX4, ENGASE, SQLE, EIF3J, NOS2, FAT1, SLC16A7, ERLIN1, APMAP,
NTN1, HPX, ISYNA1, EPHX1, BZW1, CCPG1, COL5A3, OMA1, H6PD, RC3H2, RPS3A, TYRP1, DLG1, PROC, ERMP1, DSG2, PAPSS2, HAGH, SLC22A7, VIM, ZNF621, RCN1, IMMT, UGT1A6, EPHA2,
ARL4A, PON3, HGD, SLC9A6, TCEAL8, SERPINA4, NBAS, HBQ1, VIL1, CLDN10, ATP8B1, KLF3, APRT, USP10, PPARGC1A, MST1L, ITIH1, OXSR1, PIBF1, M6PR, PPP1R15B, LASP1, TNNT3, RHNO1, EIF1B,
NCSTN, SEC16A, PID1, INF2, SYNPO, PPM1B, EBP, ATP1B1, CANX, DHCR7, COX5A, ABCC11, SCP2, IL1RAP, PRRC1, H1-5, ARHGAP26, PLN, CPM, PDE3A, NAXD, GTF2H5, CNPY3, ZNF569, TESPA1,
ABCB6, VDAC2, IGF2R, DCT, LPAL2, ITGA2, MIF, SKAP2, ZCCHC3, ADAMTS13, IGHG3, CRTC3, ACAA1, CPN1, PIM3, CYP2C18, PPP1CB, POLRMT, CLDND1, ABCA8, USP54, ECE1, TBC1D2B, HNRNPC, RUVBL1,
CPQ, TRIM10, PAFAH1B1, TNXB, SERPINA5, HSPG2, HUS1B, AQP9, MMP19, MAT1A, TRIB3, SLC25A29, TLR8, RPS7, ANP32B, RETREG2, NES, METTL8, SUSD2, LMAN1, OGN, HLA-DRB1, LIPA, GZMA, SLC25A20,
ACAA2, GNB1, GPR35, P3H4, EIF5B, RETSAT, DRAM1, HOXB7, RCN3, FGL1, HELQ, DCN, PCYOX1, FTCD, TFAP2C, SULT1E1, GDF2, APOM, ELMOD3, ERP44, PTAFR, BMP1, NOMO1, COX7A2, SLC29A2,
LAMP1, GLT8D1, SEC62, CD82, AHSG, HP, PTP4A1, HSD17B13, HNF4A, SPG21, NSUN5, ABCD3, MT1H, MMRN1, TMEM254, NAGLU, DPYS, KLRC2, TARS2, INTS3, NXN, SLC19A1, RGS5, MTR, NAT1,
TLR4, NTN4, ACSS3, GNPTAB, FASTKD4, ZFYVE19, SLC38A5, HSP90B1, FETUB, IL22RA1, ICAM1, SLC9A9, CYP2C9, STT3B, LRPAP1, TPP1, KRABD4, CYP3A43, C5orf15, NAP1L4, IGFBP2, GLYATL1, IGFBP1, PON2, MARS1,
SIRT7, ZNF17, GLRX, NCOR2, KAT2A, HDAC10, SF3A1, PRG2, KLF11, SERPINF1, MTHFS, CFHR4, EDAR, TNC, GABARAPL2, ZNF407, PGRMC1, ARHGEF28, COL12A1, GC, MTF1, COL3A1, AVPR1A, SGMS1, SAA2,
TEK, SULT1A4, IFNAR1, PDIA6, XIRP1, EDA, ACOT12, HDGF, CMC1, SERPINA1, ME1, DOCK2, CAV2, ZNF112, CD63, OGT, LY86, LAMA1, CNOT8, ABCC12, CEP290, SPAG9, ABHD10, UPB1, SAA4,
ANKS4B, CYP4F11, VNN3P, RRP7A, CCDC40, LGALS3BP, DDX31, ABCA9, BCL2A1, NQO1, DHX33, RPN2, TKT, TAT, TM4SF5, AGXT, AHR, MAP7D2, MT1G, DECR1, CA5A, DNPH1, CHGA, ACACA, PNPO,
EIF3H, F8A2, FNBP1, AK2, DNAJC1, TBC1D8B, MAD2L1, UGT2B4, SLC66A1, SORL1, BAG1, ARSL, DIO1, PXMP4, SULT2A1, CCDC47, CYP1A2, DHX16, CD38, CCP110, GCG, STAT3, PSG6, CLINT1, FOLH1B,
KLKB1, MAP3K4, SON, MTFP1, COX4I1, PSMD3, CIRSR, CHTOP, ATP4B, AZI2, FBLN2, HAVCR2, BLZF1, LEPR, TMEM59, GSTO1, TSPAN4, VPS54, METAP2, SLC71A2, FAM114A2, AP3D1, CYP4F2, NUSAP1, SLC35B4,
CASK, MIA3, SEPTIN2, ZNF827, PTPN18, ADAMTS5, STK11, CD55, CYSRT1, OAS1, VAPA, CCNDBP1, MTDH, FARP1, NFIL3, PIGK, FOLH1, MPO, MIOS, SCARB2, SCARB1, STARD5, PRPS1, PON1, LGMN,
NAAA, SEPHS1, IGHG2, CPN2, LAMTOR3, GK, AP1M1, APOD, ABCC3, HIVEP1, CHP2, PRSS53, SLC17A1, KIF21A, NDUFA1, HSD17B4, SUPT16H, SH2D4A, ESRP2, APP, PSMD4, GCHFR, ATP13A1, CSGALNACT2, TUFM,
TGOLN2, SMIM7, PRKCD, MST1, NPC1L1, CFHR3, MANEA, ZNF669, PEBP1, H2BC17, ECHS1, APOA5, TMPRSS2, PTPRK, PTTG1, SLC13A5, MCEE, HNRNPA1, ADPRS, COIL, ZRANB2, ABCB4, CEACAM7, ESYT1, NANS,
ACADS, RANBP2, PLXND1, CPT2, C4A, ACSM2B, ARL17B, MRC2, TTPA, HSD17B11, SRRM1, AFM, ZNF397, ZNF513, ADGRG6, SF3B2, BTD, FMO5, MYO9B, MNMIP1, MRGPRD, UGT1A9, ATIC, TOMM22, CYP4F3,
LTBR, ABCA1, SLC25A21, ING3, MT1A, SLC10A5, CYP2R1, GTF2H1, ACTR2, SLA2, ITGA2B, CCT7, ASAP3, IWS1, LUM, SLC4A7, PGK1, TRIM35, CRLF3, HADHB, ATP5IF1, EFNA1, HNF1B, MAOA, NAGA,
ITGAX, PRRC2B, IGF2, JCHAIN, PDK1, ZNF221, TNKS2, KAT2B, SPPL3, ADGRL2, SDHA, ZBTB44, ASGR2, MYL1, EML2, CYP3A7, COPS5, RSBN1, PPP1R18, UBASH3B, EHD4, FUT3, SSB, ZBTB14, TOR1B,
ATP1A3, HABP2, PROS1, ZNF211, FNDC5, TESK1, ATMIN, UBA52, PSMC4, GATD3, MAGED1, SEC16B, NQO2, GPR142, DYNLRB1, CECR2, HIBADH, VASN, PGRMC2, SLC2A2, AGPAT3, SPTAN1, FUCA2, GGT1, SEC23A,
SLC35D4, TCF7, HNRNPA2B1, FAM20C, PLGLB1, COLGALT1, HNRNPD, ELP2, DMTN, TSFM, GLB1, PZP, PSG11, GAS1, USP39, DDX1, CYP2D6, KAT5, ERFE, BST2, PYROXD1, TOR1AIP1, ZC3H7A, TAF10, ORM1,
TLR1, ENG, REG3A, RPL9, RBM17, EPAS1, SLC23A1, ATRN, XRN2, ZFHX3, RNF8, HSPA9, PURB, ATP5MJ, BBOX1, KDM4C, COX6A1, PCCB, BFAR, CYP2C8, HLA-DPA1, PEX5L, SERPINA3, IFT46, RPL37,
VWF, CSDE1, DUSP19, PSG9, NCEH1, F11R, HAX1, ACTBL2, RNF130, PFDN2, PROM1, LEAP2, ARSA, F9, TMEM259, C6orf120, THRAP3, COXFA4, C1QB, IGHA2, GGPS1, IDI1, PPT1, HMGCL, EBPL,
KIF4A, CD44, BST1, TRMT11, POMT1, CP, ABCA6, EGFR, HEBP1, BRF2, PTPRC, ALDOA, PIGT, RAB11A, ATP9A, ASPH, CNOT12, ZNF280D, CDC50A, ACADM, RYR1, ANGPTL6, SSR1, BCL2L10, TPSAB1,
ATP5F1C, IQGAP2, BSG, MED21, GLRX3, ZC4H2, TPGS2, DLD, RGS18, GTF3C3, CUX1, RARB, TNFRSF10C, AMBP, VRK3, TACO1, ITGA6, FGG, COL6A1, GBA1, AP5M1, TASP1, CERS6, SORBS2, SIL1,
ADGRA3, TPM1, INHBC, CD276, CD36, DLC1, HDAC1, GALNS, POSTN, APOC1, KLB, ANLN, NAPSA, CDC7, GSTM1, PRDX3, TGS1, L1CAM, RNF43, SLPI, MYOT, AURKB, LIMK2, SOX5, DDX24,
ADHFE1, HDDC2, CYP2E1, BHMT, ARHGAP8, ABHD2, UTP18, MGST1, TNFRSF10B, AARS1, REPS1, WDHD1, ERP29, CRLS1, ANKRD49, RDH11, MT1X, AKR1C3, KRT18, DZIP3, LCN2, ECHDC1, PODN, HRH2, FMOD,
CWC15, HLF, EMSY, IL6ST, PTGFR, ABCA5, CCDC92, EEF1B2, CSMD3, VRK2, CXADR, COL14A1, SULT1C2, FXYD2, CEACAM5, RPL28, ALAS1, CMPK1, GOLGA2, SLC38A4, BIRC3, EIF3CL, XPC, TMEM268, AKR1C1,
A2M, ANXA9, C1RL, SDHB, HK3, MATR3, SUCLA2, PIK3C2G, WWC1, LRRC37B, FOXA3, ASGR1, EDEM3, SNRNP200, ITIH2, HEXB, RHBG, STS, LRRC59, GJB1, AKR1B10, OCLN, SERPIND1, DGKG, NASP,
KPNA1, ADK, PNPLA7, RPL31, LAMA5, LTBP3, UBXN2A, SHPK, CFB, BTG2, SGCB, PLXNB1, NAGS, RBP5, SORD, ACE2, KPNA3, TMT1A, RPL7A, AKR1C2, PC, APOC4, ACADVL, MAD2L1P1, CERS2,
ANPEP, HGSNAT, BAAT, NOLC1, MFSD2A, SLC25A47, MYORG, UGT2A3, LAP3, PRG4, FCN3, MRPS22, CCL15, CLEC4G, MTHFD1, PEX3, GLE1, SERPING1, RPL38, SC5D, SUGT1, NR2F2, NME6, ARMC10, ACOX1,
FOXA2, SSR4, CAD, IFT88, GP9, CCL14, SIRT5, POU3F2, ABCG8, INO80D, CDH13, UBE2Q1, ALCAM, KIF16B, GREM1, C1R, AP1G2, SLC25A13, POR, SIRPA, MRPS12, SUCLG2, CPD, SULT1A3, CLEC2D,
NOP14, PPP1R12A, MASP2, HS3ST3B1, MARCHF4, MRPL52, HBG2, STK17A, RPL19, GPNMB, G3BP1, CFHR2, SYPL1, LGALS1, NTRK1, ASPN, TEC, B3GAT3, SREBF1, TPTE, HLA-A, EPHX2, AGRN, TMEM248, CARD10,
RBM39, RELN, OSBP, DPEP1, FGF1, GCC1, PPP1R13L, NPDC1, FLAD1, ERMAP, GRHPR, SLC27A6, TPR, NOTCH2NLA, CD109, GNAI3, ITIH4, ERGIC1, AGPS, TDO2, CD302, ZNF462, HCFC1, NARS1, ATPAF1,
TMED4, SIAE, C3P1, CPB2, GFPT1, PGAM1, CRYZ, HRG, HERC1, TTC1, SERPINB3, ALB, POFUT1, CADPS2, COA8, DDAH1, EMC1, GSTT2, ETHE1, B4GALT1, CXCL11, C9, CIAPIN1, API5, DCXR,
SERPINA11, SLC3A2, GBA2, CEACAM6, SP100, HLA-DRA, LARP7, SMUG1, WDR82, ALDH6A1, ITPRID2, FN1, NR1I2, SLC6A13, FAF1, THPO, SHROOM1, EIF2B3, SART3, ENPEP, PJA2, A1CF, ATP5F1D, GPD1, LIPT1,
TMOD1, C8G, RABEP2, PRKAR1A, CALML5, SEL1L, SRP68, CD274, BLVRA, GSTT2B, SLC25A6, USP16, UQCRQ, ZNF235, GCH1, SLC2A10, KARS1, IGSF8, STRN3, FUT5, TXNDC5, CCL23, ITIH3, DNASE2, ETFDH,
SERPINA10, PARP15, CALU, MT1F, KNG1, C8B, ARHGEF26, EPOR, HAVCR1, ATP5MC3, ALDH4A1, IQGAP1, DNASE1L3, PDE8A, ESRP1, PPP1CA, GCLM, GLA, CYP8B1, GPR15, UQCR10, ATG5, ST6GALNAC4, CTNNB1, EXOC3L4,
KRT8, TRMT10C, CADM1, EIF2AK3, LEMD2, PTPN23, MB21D2, TCEA3, OSBPL5, SOD2, ITGA1, ALDH5A1, CYP4X1, TYR, GPLD1, PPP2CB, CES2, PRELP, KIRREL1, EIF3A, WDR7, FKBP8, GCLC, TNFSF12, FUCA1,
MAP1LC3B, RAB14, SERPINF2, DYNC2H1, LTF, FCGR1A, PLD3, ELOVL5, CACYBP, AADAC, CHD7, ITGB3, GPBP1L1, MEG3, EHD2, RGN, AEBP1, GOLGA3, ARSD, SNRNP70, IGHMBP2, PLTP, SLC37A4, STARD4, LAMB1,
CD47, THBS1, ITSN1, TMPO, BCAS3, VNN1, CYB5A, MAP4K1, MVK, MYH9, NDUFAF7, CXCL12, BGN, PGBD1, PNCK, GLS2, TMEM176A, SEC11A, PRF1, PDZRN4, RPL7, FAAH, PRTFDC1, NR1H3, MAPK13,
MPZL2, SLC7A5, PDK2, LECT2, TST, LSR, PRKAG1, SLC46A1, SPCS3, PLEKHO1, PAPLN, COL6A3, FOCAD, GTSE1, SMARCD2, ACSL5, SLC25A39, ASNSD1, IGF1, RNASE2, TFR2, PAH, PROZ, KYNU, HAL,
CALD1, MYO1C, PRDX5, H2AC8, MAL2, F13B, TAP2, SPP1, MPG, RBP4, APLF, SUMF1, HLA-B, NUCKS1, YWHAQ, RNF213, UGT1A8, COA4, ST3GAL6, CYP7A1, FTL, SLC25A19, SLC31A1, ADM, BOLA3,
SULF1, CYB5R3, TPBG, CTSB, IFI27L2, AHCTF1, SEH1L, PXYLP1, GOT1, TAF11, RBM4, POU5F1B, ZNHIT6, MYSM1, GYS2, P4HA1, SLC35B3, CD74, NELFE, MYO18A, ABHD14A, ALDH9A1, MTIF2, UGDH, GFER,
ABCA10, PPME1, MCAM, DDX47, GBP7, NT5C3B, ATP5PF, SULF2, ADRA1A, LYST, ASB15, PIK3AP1, ARMCX3, PDCD5, SEC14L2, LEO1, SESN2, IFNW1, MYL4, CPT1A, ITGA5, FLRT2, PSG7, PAFAH1B3, CLRN3,
TMX3, MKS1, DNM1L, CLEC1B, PEX11A, SYBU, CCAR1, HEATR6, P3H1, MCM10, PCCA, ALPL, RXRB, ATP6AP1, PXDN, PECR, NUP50, CMTM4, PAXBP1, AKR7A2, STK17B, CAT, CAAP1, PSMD13, ERAP1,
CD46, AHNAK, ANG, ENTPD8, PTGDS, PDHA1, PLXDC2, TP73, SUDS3, DNAJB4, CWC22, DDX3X, GNB2, C4BPB, CEP85, PKM, DEFA1B, SLCO1A2, NNMT, ALDH2, SRD5A2, C2, CTSF, SSR2, LSS,
HSD17B12, LIPC, RHAG, ATF5, PHKG2, ETFB, ACSL1, AIMP2, TNNC2, PTPRS, PCK1, RNF122, INSR, DPP7, TXNL4A, TTYH3, SNTA1, DYNLRB2, CD14, HSP90AA1, SLC25A17, F2, RBBP4, MPHOSPH8, SLC22A9,
IARS1, BCO2, SLC51B, NFE2L2, ZC3HAV1, APCS, RBBP6, TMCO6, SHMT1, ELP6, NMT2, LBR, TMEM106B, PRAP1, GGT5, RARS1, MYO7A, SERPINA7, ZNF574, GUSB, TUFT1, LDLR, CEACAM1, ZNF396, MAPK3,
TK2, CDH1, UBR4, ZDHHC7, CREG1, GHR, BECN1, COL6A6, CCL16, SLC7A2, DPYSL2, CLPTM1, ATG4B, CTH, PTDSS2, VPS37A, NOB1, CYB561D1, CSTF3, RPL39, PSMD10, HAMP, ITGA9, GLUL, RBM14,
ERGIC2, YKT6, ITGAV, PMVK, MAGEC2, MSL3, PRKAR2A, SMOX, PITPNC1, VARS1, FMO1, DGCR8, AP1AR, OGDH, GLCE, AK5, PEX5, AMACR, CYP39A1, UGT2B7, ALAD, TSR1, GAA, SAA1, SPEN,
BCKDHA, FDPS, NPAS1, PEX11B, DUSP6, FADS1, AMDHD1, DHRS2, TMEM182, CDS2, FOXRED2, HIF1A, AGT, PVR, ZNF468, NR1I3, BLVRB, CCN2, TBL1XR1, MYH10, PBLD, LAMTOR5, RSL24D1, PINX1, CTSZ,
UGT1A4, SLMAP, MTMR10, RNF128, SF3A3, FAM156A, TMED6, PSMB4, PPP1R3B, CCL20, RIC8A, RNF10, STK4, GNE, COL6A2, CDK11A, PARL, MRPL35, GSTT1, PPP1R7, MFF, ATOX1, PTK7, CTSC, GLTPD2,
ZNF200, ALDH1A1, GAMT, SERPINC1, GPN1, SULT1B1, F11, PSD3, RPS12, TGFBR2, PLGLB2, AZU1, ADA2, AHRR, SDHC, SLC25A5, NEU1, RPS27A, DEK, CRYL1, SERPINA6, RAD23A, CLNS1A, BCLAF1, CHAC1,
MYO5C, RPLP2, AK3, NPC1, TRAPPC6B, FTH1, SMPDL3A, YWHAE, PSMA3, RIOK2, C4B, ISCA1, PPAT, SLC44A2, SRSF11, BCOR, XYLB, MASP1, GCN1, AASS, CPVL, ITPRIPL2, PLBD1, GABPB1, ARID2,
APOF, HSPD1, ST3GAL1, ACBD4, FGA, GOLGA8A, SARNP, MFAP1, SOD3, CYP2B6, MOCS2, TPX2, CRHBP, ATP5MC2, ILF2, PARD3, HPSE, RPS14, GSTA1, ABHD6, YOD1, CD163L1, ORM2, TMPRSS6, ABCG5,
PHLDA1, SLC10A1, PIGR, ITGB1, MT2A, RBM26, MS4A6E, LBP, ITGB2, CDO1, MAP4, CCT3, SDHD, RBM33, FAS, NPM1, GTF2H2C, OSTF1, CREB3, ZNF740, BNIP3L, CCT8, CD68, PSMD9, F8A1,
ZNF281, CIDEB, TIMM50, MED12L, MYB, SGSH, PFKFB1, IGFBP3, CEPT1, CPS1, GYPC, NUGGC, SDHAF3, SLC2A5, AKR7A3, HADH, MTHFR, POGLUT3, UGT1A3, COPS7A, TAPBP, WDR26, CTBS, NUDT2, COL4A2,
SYNCRIP, DCAF11, DNAJA3, AZGP1, SPP2, SLC11A2, DNAJB11, AGL, CYP7B1, DOCK5, ACE, CASZ1, GBE1, FCN2, HS3ST3A1, LMBR1, NRCAM, COQ2, COX5B, IL1RAPL2, ANO6, EIF2AK1, MTMR9, PMM1, CRYBG1,
PFKL, SLC39A14, MED15, TMEM105, ITGA7, IL4I1, BCAS4, CETP, REXO1L1P, CFHR5, APOA2, EMILIN1, CD7, PCM1, POTEI, SYAP1, SEPTIN4, ECI2, CYP3A4, SULT1A2, PRKAA1, SLC22A11, DCAF12, DCAF7, IARS2,
CYP27A1, PILRA, C3, VRK1, OGFR, IL1R1, PARP11, PTBP1, CBX3, CYP4F12, EHHADH, USP48, CYP51A1, TERF1, GGT2P, SKP2, NFE2, PEMT, TFRC, ABI3BP, ACIN1, EMC10, RFC1, AKR1C4, RASA4,
VPS4B, G6PC1, PAOX, GZF1, KLHDC2, HTATSF1, ZNF367, ATP1B2, UTP6, ICAM3, EIF3E, HBP1, LPGAT1, ADH6, TPMT, AOX1, PRCP, SNRPA, IL2RG, AOC3, S100A9, ARFIP1, MDP1, ABAT, LIMA1,
TTR, APOH, FBXO45, UBC, ANAPC5, UGT2B10, ADAM10, FABP3, PGLYRP2, ABI1, CHD8, THUMPD1, F7, DNTTIP2, SIGLEC10, P4HB, ANGPTL3, GNG5, PAFAH1B2, MACROH2A1, TPK1, UGT2B15, PUDP, SF1, ITSN2,
TEX10, MAP2, MSR1, STOML1, FNBP1L, CFH, LRRC32, GPX2, COP1, FAM234A, PRSS36, PRPSAP1, HBG1, TNPO1, TMEM245, ALAS2, EEF1A1, EGFL6, DPP8, SECTM1, PEX13, JPT2, FBXO11, MT1E, PLPP5,
LONRF1, STT3A, GCM1, SEC11C, FGL2, LAMB2, SERINC1, ST6GAL1, TLR3, HSD17B6, RAB7A, AGA, AKR1D1, ETNK2, MIPEP, PLA2G2A, VAMP4, SEPSECS, EMILIN2, NFATC2IP, FAH, SHBG, PCBD1, ORC3, PCK2,
HYI, CALR, STRAP, LSM3, PRKAG2, EPCAM, BIRC2, ENTPD1, TMEM139, ZNF322, SGCE, DPP4, MAN2B2, CUL4B, USF2, MTHFD2, MPST, LIMS1, ABCC13, CTSD, GNS, HMGA2, AASDH, PTGFRN, ACOX2,
CACNA2D1, SMC2, CDC20, DUSP21, MAP3K11, PLOD2, NPC2, ENPP1, RUVBL2, WDR5, AJUBA, SLC51A, SLC27A2, EEF1D, PEX2, SSRP1, CSNK2B, IKBIP, REN, DDX52, CYP2J2, NHERF1, DDTL, SPR, OSGIN1,
ART5, ACACB, RNASE3, PRDX6, SMARCA2, PTS, SCML1, PYGL, PPP2CA, ACP2, ARPC2, WARS1, SPRED3, HMGA1, CLTC, HACD3, MRPL50, NAIF1, ALKBH5, KPNA2, QARS, CBS, ADH1A, GOLM1, PRPF3,
TRAF3IP2, NEXN, DHRS9, ENSA, TINAGL1, RPL6, POFUT4, NR5A2, ENTPD5, DTL, IGSF1, TARDBP, PTPA, HLA-DRB5, HSP90AB1, MTFR1, C4BPA, PCSK6, OGFOD2, USO1, ERO1A, HMGCS2, SPI1, UQCRC1, FMO3,
RBM15, MAP1B, ZNF567, EEF1G, GAPDH, TF, ABCF1, NT5E, NUMB, NAIP, IGFALS, GLYCTK, FBP1, GSDMB, PHACTR4, GGCX, PSIP1, ATP7B, RDX, TMPRSS9, TMED9, TOMM6, FRA10AC1, EVA1B, CIB1,
FMR1, RPL23A, WDR77, IGHG4, TJP1, NRP1, MMUT, CTNNA1, NID2, PLXNA2, FKBP9, PLBD2, XRCC6, ZNF24, GRN, CD4, LRRC47, ADH5, HJV, PDIA3, EPDR1, CYBB, TAX1BP1, GNAS, EIF3F,
TBC1D4, IDS, SCAP, NEK10, LAMA2, RIN2, NOC3L, GCGR, NAXE, SLCO1B1, ARPC4, FGFR1, ZNF628, PTHLH, ACLY, DKC1, NPTN, WBP1L, PRMT5, PSMD1, MAN2B1, CTAG2, PLAAT3, PCDH1, PEPD,
ELAC2, ASL, SLC25A31, PLG, MED20, MOCOS, LMF1, ALDH3A2, ACADSB, ZW10, DNAH10, DGAT2, CTNNA3, EIF3M, UROS, CMYA5, OXA1L, TMEM131, TPT1, UBIAD1, SDS, WDR83OS, CD163, ITGA11, GPT,
CDC42
